Organism: Homo sapiens
Source: Harmonizome dataset CTD Gene-Chemical Interactions
Set type: chemical
Association: gene-chemical associations by manual literature curation
Measurement: association by literature curation

Genes (7):
CYSLTR1, CYSLTR2, IL12A, IL12B, IL6, MGST1, TNF

Set: BAY u9773
Link: http://ctdbase.org/detail.go?type=chem&acc=C071435
